# acidic amino acid transmembrane transporter activity

Organism: Arabidopsis thaliana
Source: Gene Ontology annotations
Aspect: molecular function
Evidence codes: IBA biological aspect of ancestor; IDA direct assay

Enables the transfer of acidic amino acids from one side of a membrane to the other. Acidic amino acids have side chains with a negative charge at pH 7.3.

Genes annotated directly (2):
- AAP4 (amino acid permease 4): enables, IDA PMID:7608199
- AAP6 (amino acid permease 6): enables, IDA PMID:12148530; IBA

Genes annotated directly: enables, IBA (8):
AAP1 AAP8 AT1G48640 AT1G61270 AT1G67640 AT3G01760 LHT1 LHT2

Further genes annotated to more specific terms (6):
- AAT1 (amino acid transporter 1)
- BAT1
- CAT5 (cationic amino acid transporter 5)
- DIT2.1 (dicarboxylate transport 2.1)
- DiT2.2 (dicarboxylate transporter 2.2)
- UMAMIT44 (nodulin MtN21 /EamA-like transporter family protein)

Identifier: GO:0015172
Parent terms: is a amino acid transmembrane transporter activity
Child terms with annotated genes: L-glutamate transmembrane transporter activity (8); L-aspartate transmembrane transporter activity (1)
